Organism: Homo sapiens
Source: miEAA, GO Annotations indirect mature

microRNAs (221):
hsa-let-7b-5p, hsa-let-7e-5p, hsa-miR-1-3p, hsa-miR-100-5p, hsa-miR-106a-5p, hsa-miR-106b-5p, hsa-miR-10b-3p, hsa-miR-122-5p, hsa-miR-1224-3p, hsa-miR-1226-3p, hsa-miR-1229-3p, hsa-miR-1233-5p, hsa-miR-124-3p, hsa-miR-1248, hsa-miR-125a-3p, hsa-miR-1261, hsa-miR-1268a, hsa-miR-1268b, hsa-miR-1273h-5p, hsa-miR-128-1-5p, hsa-miR-128-2-5p, hsa-miR-1289, hsa-miR-129-5p, hsa-miR-1301-3p, hsa-miR-1307-3p,
hsa-miR-130b-5p, hsa-miR-1322, hsa-miR-142-3p, hsa-miR-142-5p, hsa-miR-149-3p, hsa-miR-150-5p, hsa-miR-1537-5p, hsa-miR-155-5p, hsa-miR-16-5p, hsa-miR-17-3p, hsa-miR-17-5p, hsa-miR-183-5p, hsa-miR-184, hsa-miR-1908-5p, hsa-miR-1910-5p, hsa-miR-1914-3p, hsa-miR-193b-3p, hsa-miR-1976, hsa-miR-203a-3p, hsa-miR-20a-5p, hsa-miR-20b-5p, hsa-miR-210-3p, hsa-miR-214-5p, hsa-miR-218-5p, hsa-miR-22-3p,
hsa-miR-2276-3p, hsa-miR-23a-3p, hsa-miR-24-3p, hsa-miR-2682-5p, hsa-miR-26b-5p, hsa-miR-27a-3p, hsa-miR-27b-3p, hsa-miR-296-5p, hsa-miR-299-5p, hsa-miR-300, hsa-miR-30b-3p, hsa-miR-30c-1-3p, hsa-miR-30c-2-3p, hsa-miR-3120-3p, hsa-miR-3148, hsa-miR-3150b-3p, hsa-miR-3180-5p, hsa-miR-3184-5p, hsa-miR-3195, hsa-miR-3198, hsa-miR-335-5p, hsa-miR-33a-5p, hsa-miR-34b-5p, hsa-miR-3609, hsa-miR-3614-5p,
hsa-miR-3616-3p, hsa-miR-3650, hsa-miR-3652, hsa-miR-3662, hsa-miR-3665, hsa-miR-3667-3p, hsa-miR-3686, hsa-miR-3689a-3p, hsa-miR-3689b-3p, hsa-miR-3689c, hsa-miR-371b-5p, hsa-miR-375-3p, hsa-miR-381-3p, hsa-miR-3934-5p, hsa-miR-423-5p, hsa-miR-4284, hsa-miR-4294, hsa-miR-4309, hsa-miR-4311, hsa-miR-432-3p, hsa-miR-4430, hsa-miR-4436b-3p, hsa-miR-4455, hsa-miR-4486, hsa-miR-449c-5p,
hsa-miR-4505, hsa-miR-4514, hsa-miR-4632-5p, hsa-miR-4644, hsa-miR-4645-5p, hsa-miR-4651, hsa-miR-4659a-3p, hsa-miR-4659b-3p, hsa-miR-4660, hsa-miR-4673, hsa-miR-4685-5p, hsa-miR-4688, hsa-miR-4689, hsa-miR-4692, hsa-miR-4693-3p, hsa-miR-4694-3p, hsa-miR-4708-3p, hsa-miR-4718, hsa-miR-4722-3p, hsa-miR-4725-5p, hsa-miR-4728-5p, hsa-miR-4742-3p, hsa-miR-4753-3p, hsa-miR-4778-3p, hsa-miR-4779,
hsa-miR-4784, hsa-miR-4796-3p, hsa-miR-4802-3p, hsa-miR-485-5p, hsa-miR-486-3p, hsa-miR-488-5p, hsa-miR-489-3p, hsa-miR-4999-5p, hsa-miR-5011-3p, hsa-miR-5047, hsa-miR-505-3p, hsa-miR-505-5p, hsa-miR-509-3-5p, hsa-miR-510-5p, hsa-miR-514a-3p, hsa-miR-514b-3p, hsa-miR-5189-3p, hsa-miR-5193, hsa-miR-5194, hsa-miR-5196-3p, hsa-miR-519d-3p, hsa-miR-520a-5p, hsa-miR-525-5p, hsa-miR-526b-3p, hsa-miR-548ah-5p,
hsa-miR-5590-3p, hsa-miR-5700, hsa-miR-574-5p, hsa-miR-5787, hsa-miR-585-3p, hsa-miR-593-5p, hsa-miR-6074, hsa-miR-608, hsa-miR-627-3p, hsa-miR-647, hsa-miR-651-3p, hsa-miR-6514-3p, hsa-miR-6514-5p, hsa-miR-657, hsa-miR-660-3p, hsa-miR-663a, hsa-miR-6727-3p, hsa-miR-6730-5p, hsa-miR-6734-3p, hsa-miR-6735-5p, hsa-miR-6738-5p, hsa-miR-6743-5p, hsa-miR-6747-3p, hsa-miR-6752-3p, hsa-miR-6756-5p,
hsa-miR-6758-5p, hsa-miR-6766-5p, hsa-miR-6777-5p, hsa-miR-6778-5p, hsa-miR-6779-5p, hsa-miR-6780a-3p, hsa-miR-6780a-5p, hsa-miR-6782-5p, hsa-miR-6784-3p, hsa-miR-6785-5p, hsa-miR-6787-5p, hsa-miR-6788-5p, hsa-miR-6799-5p, hsa-miR-6809-3p, hsa-miR-6811-3p, hsa-miR-6821-5p, hsa-miR-6825-5p, hsa-miR-6827-5p, hsa-miR-6828-5p, hsa-miR-6837-5p, hsa-miR-6842-3p, hsa-miR-6847-3p, hsa-miR-6856-5p, hsa-miR-6858-5p, hsa-miR-6867-5p,
hsa-miR-6868-3p, hsa-miR-6875-3p, hsa-miR-6879-5p, hsa-miR-6881-3p, hsa-miR-6883-5p, hsa-miR-6889-5p, hsa-miR-7106-5p, hsa-miR-744-5p, hsa-miR-764, hsa-miR-7843-5p, hsa-miR-7977, hsa-miR-874-3p, hsa-miR-874-5p, hsa-miR-877-3p, hsa-miR-877-5p, hsa-miR-887-5p, hsa-miR-890, hsa-miR-92a-1-5p, hsa-miR-92a-3p, hsa-miR-93-5p, hsa-miR-942-3p

microRNA set: mitotic nuclear membrane disassembly (GO:0007077)
